Structure: retinal ganglion cell layer (part 1 of 2)
Species: Danio rerio
Database: Alliance of Genome Resources curated wild-type expression
Description: Layer of the retina that contains the ganglion cell bodies.
Identifier: ZFA:0000024
Synonyms: ganglion cell layer
Parent terms: is a anatomical entity; is a portion of tissue; part of retinal neural layer
Child terms with annotated genes: retinal ganglion cell (84)
Aspect: zebrafish anatomy

Genes expressed here (581):
- abat: (Hatching:Long-pec, RNA in situ); (Pharyngula:High-pec, RNA in situ)
- adamts10 (ADAM metallopeptidase with thrombospondin type 1 motif, 10): (Adult, RNA in situ) PMID:36148008
- adamts16: (Larval:Protruding-mouth, RNA in situ) PMID:29625437
- adcyap1b: (Pharyngula:Prim-15, RNA in situ); (Hatching:Long-pec, RNA in situ); 2 more
- agrn: (Hatching:Long-pec, RNA in situ) PMID:18327763; (Hatching:Long-pec, RNA in situ) PMID:21308976; 2 more
- ahi1: (Pharyngula:Prim-25, RNA in situ) PMID:18785627; (Larval:Day 5, RNA in situ) PMID:18785627; 1 more
- alcama: (Hatching:Long-pec, immunohistochemistry) PMID:18665394; (Hatching:Long-pec, immunohistochemistry) PMID:18753621; 12 more
- alcamb: (Hatching:Long-pec, RNA in situ); (Pharyngula:High-pec, RNA in situ)
- als2a (alsin Rho guanine nucleotide exchange factor ALS2 a): (Larval:Day 4, RNA in situ) PMID:30165106
- amigo1: (Larval:Day 5, RNA in situ)
- ank2b: (Hatching:Long-pec, RNA in situ); (Pharyngula:High-pec, RNA in situ); 2 more
- ank3a: (Hatching:Long-pec, RNA in situ) PMID:35034853
- anos1a: (Pharyngula:High-pec, RNA in situ); (Hatching:Long-pec, RNA in situ)
- apc: (Pharyngula:High-pec, RNA in situ); (Pharyngula:Prim-25, RNA in situ) PMID:19292673; 2 more
- aplp1: (Pharyngula:High-pec, RNA in situ); (Hatching:Long-pec, RNA in situ)
- apoeb: (Hatching:Long-pec, RNA in situ) PMID:16603149; (Adult, RNA in situ) PMID:28192065
- appb: (Hatching:Long-pec, RNA in situ); (Larval:Day 5, RNA in situ); 1 more
- arhgdia: (Hatching:Long-pec, RNA in situ) PMID:17949705; (Adult, RNA in situ) PMID:17949705
- arhgef9a: (Larval:Day 5, RNA in situ)
- arl6ip1: (Larval:Day 4, RNA in situ) PMID:19097054
- asic1a: (Larval:Day 4, immunohistochemistry) PMID:25446097; (Larval:Day 5, immunohistochemistry) PMID:25446097
- asic4a: (Adult, immunohistochemistry) PMID:25585988
- asic4b: (Adult, immunohistochemistry) PMID:25585988
- atoh7 (atonal bHLH transcription factor 7): (Hatching:Long-pec, RNA in situ) PMID:23747542; (Hatching:Long-pec, RNA in situ) PMID:21046643; 3 more
- atp1b3a: (Larval:Protruding-mouth, RNA in situ) PMID:8951667
- atp1b3b: (Hatching:Pec-fin, RNA in situ) PMID:16603149
- atp2b3a: (Pharyngula:High-pec, RNA in situ); (Hatching:Long-pec, RNA in situ)
- atp6v1c1b: (Pharyngula:High-pec, RNA in situ); (Hatching:Long-pec, RNA in situ)
- atp6v1h: (Pharyngula:High-pec, RNA in situ); (Hatching:Long-pec, RNA in situ)
- atxn2: (Larval:Protruding-mouth, RNA in situ) PMID:39488861; (Larval:Day 4, RNA in situ) PMID:39488861; 1 more
- barhl1a: (Pharyngula:Prim-25, RNA in situ) PMID:22103894; (Pharyngula:High-pec, RNA in situ) PMID:22103894
- barhl2: (Pharyngula:High-pec, RNA in situ) PMID:22103894; (Pharyngula:High-pec, RNA in situ); 3 more
- bcam: (Pharyngula:High-pec, RNA in situ); (Hatching:Long-pec, RNA in situ)
- bdnf: (Hatching:Long-pec, RNA in situ); (Pharyngula:High-pec, RNA in situ); 1 more
- bhlhe22: (Larval:Day 5, RNA in situ) PMID:38363811; (Larval:Protruding-mouth, RNA in situ) PMID:21688347
- bhlhe23: (Larval:Day 5, RNA in situ) PMID:38363811
- bhlhe40: (Adult, RNA in situ) PMID:17949705
- bnc2: (Larval:Days 21-29, RNA in situ) PMID:19956727
- brd2a: (Hatching:Pec-fin, RNA in situ) PMID:18402692
- brpf1: (Larval:Protruding-mouth, RNA in situ) PMID:18469222
- btbd6b: (Hatching:Long-pec, RNA in situ) PMID:16603149
- cabin1: (Hatching:Long-pec, RNA in situ) PMID:20652955
- cacna1aa: (Pharyngula:High-pec, RNA in situ); (Larval:Day 5, RNA in situ); 1 more
- cacna1ha: (Hatching:Pec-fin, RNA in situ) PMID:16603149
- cacnb1: (Hatching:Long-pec, RNA in situ); (Pharyngula:High-pec, RNA in situ)
- cacnb2a: (Larval:Day 4, RNA in situ) PMID:19035348
- cacnb3a: (Larval:Day 4, RNA in situ) PMID:19035348
- cacnb3b: (Larval:Day 4, RNA in situ) PMID:19035348
- cacnb4b: (Larval:Day 4, RNA in situ) PMID:19035348
- cadm1a: (Hatching:Long-pec, RNA in situ) PMID:18095341
- cadm1b: (Larval:Day 5, RNA in situ) PMID:18095341
- cadm2a: (Pharyngula:Prim-15, RNA in situ); (Hatching:Long-pec, RNA in situ) PMID:18095341; 4 more
- cadm2b: (Adult, RNA in situ) PMID:18095341; (Larval:Day 5, RNA in situ) PMID:18095341
- cadm3: (Adult, RNA in situ) PMID:18095341
- cadm4: (Larval:Day 5, RNA in situ) PMID:18095341; (Adult, RNA in situ) PMID:18095341; 1 more
- cadps2: (Pharyngula:High-pec, RNA in situ); (Hatching:Long-pec, RNA in situ)
- cahz (carbonic anhydrase): (Hatching:Long-pec, RNA in situ) PMID:16603149
- calb2a (calbindin 2a): (Hatching:Long-pec, RNA in situ); (Pharyngula:High-pec, RNA in situ); 2 more
- calb2b: (Hatching:Long-pec, RNA in situ) PMID:19210963; (Larval:Protruding-mouth, RNA in situ) PMID:19210963; 1 more
- calm1a: (Pharyngula:High-pec, RNA in situ); (Pharyngula:High-pec, RNA in situ) PMID:16603149; 3 more
- calm2a: (Pharyngula:High-pec, RNA in situ); (Hatching:Long-pec, RNA in situ)
- caln1: (Larval:Day 4, RNA in situ) PMID:23341937
- caln2: (Larval:Day 4, RNA in situ) PMID:23341937
- camk2g1: (Pharyngula:High-pec, RNA in situ); (Hatching:Long-pec, RNA in situ)
- camk2n2b: (Pharyngula:High-pec, RNA in situ); (Larval:Day 5, RNA in situ); 1 more
- camkvb (CaM kinase like vesicle associated b): (Pharyngula:High-pec, RNA in situ); (Larval:Day 5, RNA in situ); 1 more
- casp3a: (Hatching:Long-pec, RNA in situ); (Pharyngula:High-pec, RNA in situ); 1 more
- casp8: (Larval:Protruding-mouth, RNA in situ) PMID:24385488
- casp9: (Larval:Protruding-mouth, RNA in situ) PMID:24385488
- ccdc85al: (Pharyngula:High-pec, RNA in situ); (Hatching:Long-pec, RNA in situ)
- ccdc85cb: (Pharyngula:High-pec, RNA in situ); (Hatching:Long-pec, RNA in situ)
- cdh1: (Hatching:Long-pec, RT-PCR) PMID:16774849
- cdh10a: (Hatching:Long-pec, RNA in situ) PMID:16488669
- cdh2: (Adult, RNA in situ) PMID:12020083
- cdh4: (Hatching:Long-pec, RNA in situ) PMID:35034853; (Larval:Protruding-mouth, immunohistochemistry) PMID:15918170
- cdh6: (Hatching:Long-pec, RNA in situ) PMID:18506771; (Larval:Protruding-mouth, RNA in situ) PMID:18506771
- cdk5r1b: (Pharyngula:High-pec, RNA in situ); (Hatching:Pec-fin, RNA in situ) PMID:24115595; 3 more
- celsr2 (cadherin, EGF LAG seven-pass G-type receptor 2): (Pharyngula:Prim-15, RNA in situ) PMID:35213071; (Larval:Protruding-mouth, RNA in situ) PMID:35213071; 1 more
- celsr3: (Larval:Day 6, RNA in situ) PMID:21852962; (Larval:Protruding-mouth, RNA in situ) PMID:35213071; 1 more
- cep290: (Larval:Day 5, RNA in situ) PMID:21257638
- cerkl: (Larval:Day 4, immunohistochemistry) PMID:24735978; (Larval:Protruding-mouth, RNA in situ) PMID:23671706
- chd7: (Larval:Day 4, immunohistochemistry) PMID:36343670; (Larval:Protruding-mouth, immunohistochemistry) PMID:36343670; 1 more
- chmp2ba: (Larval:Day 4, RNA in situ) PMID:30165106
- chmp2bb: (Larval:Day 4, RNA in situ) PMID:30165106; (Larval:Protruding-mouth, RNA in situ) PMID:30165106
- ckmt1: (Hatching:Long-pec, RNA in situ) PMID:21756345
- clcc1: (Larval:Protruding-mouth, RNA in situ) PMID:30157172
- clrn1: (Larval:Protruding-mouth, immunohistochemistry) PMID:24045267; (Larval:Protruding-mouth, RNA in situ) PMID:24045267; 3 more
- cnrip1a (cannabinoid receptor interacting protein 1a): (Pharyngula:High-pec, RNA in situ); (Hatching:Long-pec, RNA in situ)
- cntn1a: (Adult, RNA in situ) PMID:17425960; (Larval:Day 5, RNA in situ) PMID:17425960
- cntn2: (Pharyngula:Prim-25, RNA in situ); (Pharyngula:Prim-15, RNA in situ); 1 more
- coxfa4b: (Pharyngula:High-pec, RNA in situ); (Hatching:Long-pec, RNA in situ)
- creb1a: (Adult, immunohistochemistry) PMID:17531969
- creb3l3l: (Hatching:Long-pec, RNA in situ) PMID:17949705; (Adult, RNA in situ) PMID:17949705
- cremb: (Adult, RNA in situ) PMID:17949705
- crhb: (Adult, RNA in situ) PMID:26528116
- crim1: (Larval:Protruding-mouth, RNA in situ) PMID:30979021
- cry1a: (Larval:Day 5, RNA in situ) PMID:25601102
- cry1b: (Larval:Day 5, RNA in situ) PMID:25601102
- cry2: (Larval:Day 5, RNA in situ) PMID:25601102; (Larval:Day 5, RNA in situ) PMID:21232144
- cry3a: (Larval:Day 5, RNA in situ) PMID:25601102
- cry3b: (Larval:Day 5, RNA in situ) PMID:25601102
- cry4: (Larval:Day 5, RNA in situ) PMID:25601102
- cxcr4b: (Pharyngula:Prim-15, RNA in situ) PMID:16603149; (Pharyngula:High-pec, RNA in situ) PMID:16603149; 2 more
- cyfip2: (Larval:Protruding-mouth, RNA in situ) PMID:20537992
- cyp26a1: (Pharyngula:High-pec, RNA in situ); (Hatching:Long-pec, RNA in situ)
- cyp7a1: (Pharyngula:High-pec, RNA in situ); (Hatching:Long-pec, RNA in situ)
- cyria: (Larval:Protruding-mouth, RNA in situ) PMID:16603149
- dab1a: (Larval:Protruding-mouth, RNA in situ) PMID:29429939
- dacha: (Hatching:Long-pec, RNA in situ) PMID:11850192
- dchs1b: (Pharyngula:High-pec, RNA in situ); (Hatching:Long-pec, RNA in situ)
- dctn1a (dynactin subunit 1a): (Larval:Protruding-mouth, RNA in situ) PMID:18805097
- dctn1b: (Larval:Day 4, RNA in situ) PMID:30165106; (Larval:Protruding-mouth, RNA in situ) PMID:30165106
- ddb1: (Hatching:Long-pec, RNA in situ) PMID:26225764; (Larval:Protruding-mouth, RNA in situ) PMID:26225764
- desi1a: (Hatching:Long-pec, RNA in situ); (Pharyngula:High-pec, RNA in situ)
- dio2: (Larval:Protruding-mouth, RNA in situ) PMID:26802877
- dio3b: (Larval:Protruding-mouth, RNA in situ) PMID:26802877
- diras1a: (Hatching:Long-pec, RNA in situ) PMID:26635085; (Hatching:Long-pec, RNA in situ); 3 more
- diras1b: (Hatching:Long-pec, RNA in situ) PMID:26635085; (Larval:Protruding-mouth, RNA in situ) PMID:26635085
- dlb: (Hatching:Long-pec, RNA in situ); (Pharyngula:High-pec, RNA in situ)
- dlg1a (discs large MAGUK scaffold protein 1a): (Hatching:Long-pec, RNA in situ); (Larval:Day 5, RNA in situ); 2 more
- dlg2: (Larval:Protruding-mouth, RNA in situ) PMID:15660367
- dmbx1a: (Larval:Protruding-mouth, RNA in situ) PMID:20860823
- dmxl2: (Larval:Protruding-mouth, RNA in situ) PMID:22875945
- dnmt3aa: (Larval:Protruding-mouth, RNA in situ) PMID:24123478; (Hatching:Long-pec, RNA in situ) PMID:24123478
- dnmt3ab: (Larval:Protruding-mouth, RNA in situ) PMID:24123478; (Hatching:Long-pec, RNA in situ) PMID:24123478
- dpt: (Adult, RNA in situ) PMID:23266816
- dpysl2b: (Hatching:Long-pec, RNA in situ) PMID:16168718; (Pharyngula:Prim-25, RNA in situ) PMID:30034463
- dpysl3 (dihydropyrimidinase like 3): (Pharyngula:Prim-25, RNA in situ) PMID:30034463
- dpysl5a: (Hatching:Long-pec, RNA in situ); (Pharyngula:High-pec, RNA in situ)
- drd1b (dopamine receptor D1b): (Adult, RNA in situ) PMID:17393486
- drd2b: (Larval:Day 5, RNA in situ) PMID:15188433
- drd3: (Larval:Day 5, RNA in situ) PMID:15188433
- dscama (DS cell adhesion molecule a): (Larval:Protruding-mouth, RNA in situ) PMID:30078982; (Larval:Day 4, RNA in situ) PMID:30078982; 1 more
- dscamb: (Larval:Day 4, RNA in situ) PMID:30078982; (Adult, RNA in situ) PMID:29422031; 4 more
- dscaml1: (Larval:Protruding-mouth, RNA in situ) PMID:30078982; (Larval:Day 4, RNA in situ) PMID:30078982; 1 more
- dyrk1aa: (Larval:Day 5, RNA in situ) PMID:34090874
- dyrk1ab: (Larval:Day 5, RNA in situ) PMID:34090874
- ebf1a: (Hatching:Long-pec, RNA in situ); (Pharyngula:High-pec, RNA in situ)
- egr1: (Larval:Protruding-mouth, RNA in situ) PMID:24115595
- elmo1: (Pharyngula:Prim-25, RNA in situ); (Pharyngula:Prim-15, RNA in situ)
- elmo2 (engulfment and cell motility 2): (Larval:Day 6, RNA in situ) PMID:27476657; (Hatching:Long-pec, RNA in situ) PMID:27476657; 1 more
- elob: (Hatching:Long-pec, RNA in situ); (Pharyngula:High-pec, RNA in situ)
- enc3: (Pharyngula:High-pec, RNA in situ); (Hatching:Long-pec, RNA in situ)
- eno2: (Hatching:Long-pec, RNA in situ); (Pharyngula:High-pec, RNA in situ)
- epb41l3a: (Hatching:Long-pec, RNA in situ); (Pharyngula:High-pec, RNA in situ)
- erbb4a: (Hatching:Long-pec, RNA in situ) PMID:30165106; (Larval:Day 4, RNA in situ) PMID:30165106
- erbb4b: (Larval:Day 4, RNA in situ) PMID:30165106
- esrrga: (Larval:Protruding-mouth, RNA in situ)
- etv4: (Pharyngula:Prim-15, RNA in situ) PMID:18177854
- etv5b (ETS variant transcription factor 5b): (Pharyngula:Prim-15, RNA in situ) PMID:18177854
- evlb: (Pharyngula:High-pec, RNA in situ); (Hatching:Long-pec, RNA in situ)
- ewsr1a: (Hatching:Long-pec, RNA in situ) PMID:30165106; (Larval:Day 4, RNA in situ) PMID:30165106; 1 more
- ewsr1b: (Larval:Protruding-mouth, RNA in situ) PMID:30165106
- eys (EGF-like photoreceptor maintenance factor): (Larval:Day 4, immunohistochemistry) PMID:33514863
- ezh2 (enhancer of zeste 2 polycomb repressive complex 2 subunit): (Larval:Days 7-13, RNA in situ) PMID:28887218
- fbxw11b: (Larval:Day 4, RNA in situ) PMID:31402090
- fgf13b: (Pharyngula:High-pec, RNA in situ); (Hatching:Long-pec, RNA in situ)
- fgf8a: (Pharyngula:Prim-25, RNA in situ); (Pharyngula:High-pec, RNA in situ); 4 more
- fgfr3: (Larval:Days 21-29, RNA in situ) PMID:29630949
- fig4a: (Larval:Day 4, RNA in situ) PMID:30165106; (Larval:Protruding-mouth, RNA in situ) PMID:30165106
- flot1a: (Hatching:Long-pec, RNA in situ) PMID:15690489; (Larval:Day 5, RNA in situ) PMID:15690489; 1 more
- flot2a: (Hatching:Long-pec, RNA in situ) PMID:15690489
- flrt1a: (Pharyngula:High-pec, RNA in situ); (Hatching:Long-pec, RNA in situ)
- fmn2b: (Larval:Day 4, RNA in situ) PMID:34193512; (Hatching:Long-pec, RNA in situ) PMID:34193512
- fmnl1a: (Hatching:Long-pec, RNA in situ) PMID:23072729
- fmnl3: (Hatching:Long-pec, RNA in situ) PMID:23072729
- foxc1a: (Adult, RNA in situ) PMID:25692557
- foxo4: (Larval:Day 4, RNA in situ) PMID:28154937; (Larval:Protruding-mouth, RNA in situ) PMID:28154937
- foxo6a: (Larval:Day 4, RNA in situ) PMID:28154937; (Larval:Protruding-mouth, RNA in situ) PMID:28154937
- foxo6b: (Larval:Protruding-mouth, RNA in situ) PMID:28154937; (Larval:Day 4, RNA in situ) PMID:28154937
- foxp2: (Larval:Protruding-mouth, RNA in situ) PMID:34650032
- fundc1: (Pharyngula:High-pec, RNA in situ); (Hatching:Long-pec, RNA in situ); 1 more
- fus: (Larval:Day 4, RNA in situ) PMID:30165106; (Larval:Protruding-mouth, RNA in situ) PMID:30165106
- gabra2a: (Larval:Protruding-mouth, RNA in situ) PMID:29124181
- gap43: (Hatching:Long-pec, RNA in situ) PMID:19292673; (Pharyngula:Prim-25, RNA in situ) PMID:19292673
- gdf6a: (Hatching:Long-pec, RNA in situ) PMID:23737474; (Larval:Day 4, RNA in situ) PMID:23737474
- gdnfa: (Adult, RNA in situ) PMID:18006155
- gipc2: (Pharyngula:Prim-15, RNA in situ); (Pharyngula:High-pec, RNA in situ); 2 more
- gja8a (gap junction protein alpha 8 paralog a): (Adult, RNA in situ) PMID:27402207
- glra4b: (Hatching:Long-pec, RNA in situ) PMID:21756345
- gnai2b: (Hatching:Long-pec, RNA in situ); (Pharyngula:High-pec, RNA in situ)
- gnao1a: (Hatching:Long-pec, RNA in situ); (Pharyngula:High-pec, RNA in situ); 2 more
- gnao1b: (Pharyngula:High-pec, RNA in situ); (Hatching:Long-pec, RNA in situ); 3 more
- gnb1b: (Pharyngula:Prim-25, RNA in situ) PMID:16603149
- gnb2: (Hatching:Long-pec, RNA in situ); (Pharyngula:High-pec, RNA in situ)
- gng13b (G protein subunit gamma 13b): (Larval:Day 5, RNA in situ); (Hatching:Long-pec, RNA in situ); 1 more
- gng2: (Pharyngula:High-pec, RNA in situ); (Hatching:Long-pec, RNA in situ)
- gng3: (Hatching:Long-pec, RNA in situ); (Pharyngula:High-pec, RNA in situ)
- gnrhr4: (Adult, RNA in situ) PMID:28400274
- got2b: (Larval:Day 5, RNA in situ)
- gpm6aa: (Larval:Days 21-29, RNA in situ) PMID:16289898
- gpm6ab: (Larval:Days 21-29, RNA in situ) PMID:16289898
- gpm6ba: (Larval:Days 21-29, RNA in situ) PMID:16289898
- gpm6bb: (Larval:Days 21-29, RNA in situ) PMID:16289898
- gpr22a: (Hatching:Long-pec, RNA in situ); (Pharyngula:High-pec, RNA in situ)
- gria1a: (Larval:Protruding-mouth, RNA in situ) PMID:18224707
- gria1b: (Larval:Protruding-mouth, RNA in situ) PMID:18224707
- gria2a: (Larval:Protruding-mouth, RNA in situ) PMID:18224707
- gria2b: (Larval:Protruding-mouth, RNA in situ) PMID:18224707
- gria3a: (Larval:Protruding-mouth, RNA in situ) PMID:18224707
- gria3b: (Larval:Protruding-mouth, RNA in situ) PMID:18224707
- gria4b: (Larval:Day 5, RNA in situ); (Larval:Protruding-mouth, RNA in situ) PMID:18224707
- grin2ab: (Pharyngula:High-pec, RNA in situ); (Hatching:Long-pec, RNA in situ); 1 more
- grm1a: (Adult, RNA in situ) PMID:23047810; (Larval:Protruding-mouth, RNA in situ) PMID:23047810; 1 more
- grm1b: (Adult, RNA in situ) PMID:23047810; (Larval:Protruding-mouth, RNA in situ) PMID:23047810; 1 more
- grm2a: (Larval:Protruding-mouth, RNA in situ) PMID:23047810; (Larval:Day 5, RNA in situ) PMID:23047810
- grm3: (Larval:Day 5, RNA in situ) PMID:23047810; (Larval:Protruding-mouth, RNA in situ) PMID:23047810
- grm4: (Larval:Day 5, RNA in situ) PMID:23047810; (Larval:Protruding-mouth, RNA in situ) PMID:23047810
- grm6a: (Larval:Day 5, RNA in situ) PMID:22523578; (Larval:Day 5, RNA in situ) PMID:23047810; 2 more
- grm6b: (Adult, RNA in situ) PMID:22523578; (Larval:Day 5, immunohistochemistry) PMID:22523578; 5 more
- grm7p: (Larval:Protruding-mouth, RNA in situ) PMID:23047810; (Larval:Day 5, RNA in situ) PMID:23047810
- grm8a: (Larval:Protruding-mouth, RNA in situ) PMID:23047810; (Larval:Protruding-mouth, RNA in situ) PMID:35769333; 1 more
- grm8b: (Larval:Protruding-mouth, RNA in situ) PMID:23047810; (Larval:Protruding-mouth, RNA in situ) PMID:35769333
- gsna: (Pharyngula:High-pec, RNA in situ); (Hatching:Long-pec, RNA in situ); 2 more
- guca1c: (Adult, immunohistochemistry) PMID:22212098; (Larval:Protruding-mouth, immunohistochemistry) PMID:22212098; 2 more
- hccsb: (Hatching:Long-pec, RNA in situ); (Pharyngula:High-pec, RNA in situ)
- hdac4: (Pharyngula:High-pec, RNA in situ); (Hatching:Long-pec, RNA in situ)
- hmx1: (Hatching:Long-pec, RNA in situ) PMID:23068565; (Larval:Day 4, RNA in situ) PMID:23068565; 2 more
- hnrnpa1a: (Larval:Day 4, RNA in situ) PMID:30165106; (Larval:Protruding-mouth, RNA in situ) PMID:30165106
- hpca: (Pharyngula:High-pec, RNA in situ); (Hatching:Long-pec, RNA in situ)
- hrasa: (Hatching:Long-pec, RNA in situ); (Pharyngula:High-pec, RNA in situ)
- hspa5: (Hatching:Long-pec, RNA in situ); (Pharyngula:High-pec, RNA in situ)
- igdcc3: (Pharyngula:High-pec, RNA in situ); (Hatching:Long-pec, RNA in situ)
- igf2bp1: (Larval:Protruding-mouth, RNA in situ) PMID:26325373
- iglon5: (Larval:Day 5, RNA in situ); (Pharyngula:High-pec, RNA in situ); 3 more
- im:7137180: (Pharyngula:High-pec, RNA in situ); (Hatching:Long-pec, RNA in situ)
- im:7140827: (Pharyngula:High-pec, RNA in situ); (Hatching:Long-pec, RNA in situ); 2 more
- im:7142864: (Pharyngula:High-pec, RNA in situ); (Hatching:Long-pec, RNA in situ)
- im:7151712: (Pharyngula:High-pec, RNA in situ); (Hatching:Long-pec, RNA in situ)
- im:7152092: (Hatching:Long-pec, RNA in situ); (Pharyngula:High-pec, RNA in situ)
- im:7152781: (Hatching:Long-pec, RNA in situ); (Pharyngula:High-pec, RNA in situ)
- im:7155004: (Hatching:Long-pec, RNA in situ); (Pharyngula:High-pec, RNA in situ)
- im:7158978: (Hatching:Long-pec, RNA in situ); (Pharyngula:High-pec, RNA in situ)
- im:7159684: (Pharyngula:High-pec, RNA in situ); (Hatching:Long-pec, RNA in situ)
- im:7160065: (Hatching:Long-pec, RNA in situ); (Pharyngula:High-pec, RNA in situ); 1 more
- inaa: (Adult, immunohistochemistry) PMID:30387501; (Adult, immunohistochemistry) PMID:27159642; 3 more
- inab (internexin neuronal intermediate filament protein, alpha b): (Adult, immunohistochemistry) PMID:30387501; (Pharyngula:High-pec, RNA in situ); 3 more
- ip6k2b: (Hatching:Long-pec, RNA in situ); (Pharyngula:High-pec, RNA in situ)
- irx1a: (Hatching:Long-pec, RNA in situ) PMID:21046643
- irx2a: (Hatching:Long-pec, RNA in situ); (Hatching:Long-pec, RNA in situ) PMID:21046643; 2 more
- irx3a: (Hatching:Long-pec, RNA in situ) PMID:21046643
- irx4a: (Pharyngula:High-pec, RNA in situ); (Hatching:Long-pec, RNA in situ); 3 more
- irx4b: (Hatching:Long-pec, RNA in situ) PMID:16217788
- irx5a: (Hatching:Long-pec, RNA in situ) PMID:21046643; (Hatching:Long-pec, RNA in situ); 1 more
- irx6a: (Pharyngula:High-pec, RNA in situ); (Hatching:Long-pec, RNA in situ); 1 more
- isl1a: (Pharyngula:Prim-15, RNA in situ); (Hatching:Pec-fin, immunohistochemistry) PMID:15680358; 9 more
- isl2a: (Pharyngula:High-pec, RNA in situ); (Hatching:Long-pec, RNA in situ)
- isl2b: (Larval:Day 5, RNA in situ); (Adult, RNA in situ) PMID:39565303
- islr2: (Hatching:Long-pec, RNA in situ); (Pharyngula:High-pec, RNA in situ); 1 more
- itga6a: (Pharyngula:Prim-15, RNA in situ); (Hatching:Long-pec, RNA in situ); 2 more
- itm2ca: (Hatching:Long-pec, RNA in situ); (Pharyngula:High-pec, RNA in situ)
- katnal1: (Pharyngula:High-pec, RNA in situ); (Hatching:Long-pec, RNA in situ)
- kcnd3: (Hatching:Long-pec, RNA in situ); (Pharyngula:High-pec, RNA in situ)
- kcnip3a: (Larval:Day 5, RNA in situ)
- kcnip3b: (Hatching:Long-pec, RNA in situ); (Pharyngula:High-pec, RNA in situ)
- kcnj13: (Adult, RNA in situ) PMID:30846767
- kcnq5a: (Adult, RNA in situ) PMID:36737489
- kif5aa: (Hatching:Long-pec, RNA in situ); (Larval:Day 4, RNA in situ) PMID:23684767; 3 more
- kif5ab: (Larval:Day 4, RNA in situ) PMID:23684767
- kif5ba (kinesin family member 5B, a): (Larval:Day 4, RNA in situ) PMID:23684767
- kif5bb: (Larval:Day 4, RNA in situ) PMID:23684767
- kif5c: (Larval:Day 4, RNA in situ) PMID:23684767
- klc1a: (Hatching:Long-pec, RNA in situ); (Pharyngula:High-pec, RNA in situ)
- klf7b (KLF transcription factor 7b): (Hatching:Long-pec, RNA in situ) PMID:17949705; (Hatching:Long-pec, RNA in situ); 4 more
- klhdc3l: (Larval:Day 5, RNA in situ); (Pharyngula:High-pec, RNA in situ); 1 more
- lgi1a: (Hatching:Long-pec, RNA in situ) PMID:16014869
- lgi1b: (Hatching:Long-pec, RNA in situ) PMID:16014869
- limk1a: (Hatching:Long-pec, RNA in situ) PMID:17300993
- limk2: (Hatching:Long-pec, RNA in situ) PMID:17300993
- lingo1a: (Larval:Day 5, RNA in situ)
- lingo1b: (Pharyngula:High-pec, RNA in situ); (Hatching:Long-pec, RNA in situ)
- lmbr1l: (Pharyngula:Prim-25, RNA in situ) PMID:16603149
- lratd1: (Hatching:Long-pec, RNA in situ); (Pharyngula:High-pec, RNA in situ)
- lrrc4.1: (Hatching:Long-pec, RNA in situ); (Larval:Day 5, RNA in situ); 1 more
- lrrc4cb (leucine rich repeat containing 4C, genome duplicate b): (Adult, RNA in situ) PMID:36737489
- lrrtm2: (Larval:Day 5, RNA in situ)
- lrtm2a: (Hatching:Long-pec, RNA in situ); (Pharyngula:High-pec, RNA in situ)
- mab21l2: (Larval:Protruding-mouth, RNA in situ) PMID:25719200; (Hatching:Long-pec, RNA in situ) PMID:25719200
- macroh2a2: (Hatching:Long-pec, RNA in situ); (Pharyngula:High-pec, RNA in situ)
- mapta: (Larval:Protruding-mouth, RNA in situ) PMID:30165106; (Larval:Day 4, RNA in situ) PMID:30165106
- matr3l1.2 (matrin 3-like 1.2): (Larval:Protruding-mouth, RNA in situ) PMID:30165106; (Larval:Day 4, RNA in situ) PMID:30165106; 1 more
- mb: (Larval:Day 5, RNA in situ) PMID:19378255
- mdkb: (Larval:Protruding-mouth, RNA in situ) PMID:19263476; (Larval:Day 4, RNA in situ) PMID:19263476; 2 more
- meis1b: (Larval:Day 4, RNA in situ) PMID:18216175
- meis2a: (Larval:Day 4, RNA in situ) PMID:18216175
- meis2b: (Larval:Day 4, RNA in situ) PMID:18216175
- mgll: (Hatching:Long-pec, RNA in situ) PMID:27623930
- mir9-5: (Larval:Protruding-mouth, RNA in situ) PMID:29518216; (Juvenile:Days 45-89, RNA in situ) PMID:29518216
- mllt11: (Pharyngula:High-pec, RNA in situ); (Hatching:Long-pec, RNA in situ)
- mmp14a: (Larval:Protruding-mouth, RNA in situ) PMID:23326364
- myca: (Hatching:Long-pec, RNA in situ) PMID:20553708
- myhz1.1: (Pharyngula:Prim-15, RNA in situ) PMID:18078791
- nbeaa: (Pharyngula:High-pec, RNA in situ); (Pharyngula:Prim-25, RNA in situ) PMID:16603149; 1 more
- ncor2: (Larval:Day 5, RNA in situ)
- ndel1a (nudE neurodevelopment protein 1-like 1a): (Larval:Protruding-mouth, RNA in situ) PMID:17482883
